Virus-Host PPI P-HIPSTer 2020
Organism: Homo sapiens
Source: Enrichr
Each entry lists human proteins that interact, or are predicted to interact, with a virus or viral protein.

YWHAG, YWHAE, YWHAB, YWHAQ, SFN, YWHAZ, YWHAH (Human alphaherpesvirus 2 helicase-primase subunit (gene: UL8))
YWHAG, YWHAE, YWHAB, YWHAQ, SFN, YWHAZ, YWHAH (Human alphaherpesvirus 2 tegument protein US11 (gene: US11))
YWHAG, YWHAE, YWHAB, YWHAQ, SFN, YWHAZ, YWHAH (Human alphaherpesvirus 2 capsid triplex subunit 1 (gene: UL38))
YWHAG, YWHAE, YWHAB, YWHAQ, SFN, YWHAZ, YWHAH (Human alphaherpesvirus 2 regulatory protein ICP22 (gene: US1))
YWHAG, YWHAE, YWHAB, YWHAQ, SFN, YWHAZ, YWHAH (Human alphaherpesvirus 2 envelope glycoprotein M (gene: UL10))
YWHAG, YWHAE, YWHAB, YWHAQ, SFN, YWHAZ, YWHAH (Human alphaherpesvirus 2 envelope protein UL43 (gene: UL43))
YWHAG, YWHAE, YWHAB, YWHAQ, SFN, YWHAZ, YWHAH (Human alphaherpesvirus 2 envelope glycoprotein I (gene: US7))
YWHAG, YWHAE, YWHAB, YWHAQ, SFN, YWHAZ, YWHAH (Human alphaherpesvirus 2 envelope glycoprotein K (gene: UL53))
YWHAG, YWHAE, YWHAB, YWHAQ, SFN, YWHAZ, YWHAH (Human alphaherpesvirus 2 tegument protein UL14 (gene: UL14))
YWHAG, YWHAE, YWHAB, YWHAQ, SFN, YWHAZ, YWHAH (Human alphaherpesvirus 2 thymidine kinase (gene: UL23))
YWHAG, YWHAE, YWHAB, YWHAQ, SFN, YWHAZ, YWHAH (Human alphaherpesvirus 2 tegument protein VP13/14 (gene: UL47))
YWHAG, YWHAE, YWHAB, YWHAQ, SFN, GRB2, YWHAZ, YWHAH (Human alphaherpesvirus 2 capsid maturation protease (gene: UL26))
YWHAG, YWHAE, YWHAB, YWHAQ, SFN, YWHAZ, YWHAH (Human alphaherpesvirus 2 tegument protein UL37 (gene: UL37))
YWHAG, YWHAE, YWHAB, YWHAQ, SFN, YWHAZ, YWHAH (Human alphaherpesvirus 2 tegument protein VP11/12 (gene: UL46))
YWHAG, YWHAE, YWHAB, YWHAQ, SFN, YWHAZ, YWHAH (Human alphaherpesvirus 2 DNA packaging tegument protein UL25 (gene: UL25))
YWHAG, YWHAE, YWHAB, YWHAQ, SFN, YWHAZ, YWHAH (Human alphaherpesvirus 2 ubiquitin E3 ligase ICP0 (gene: RL2))
YWHAG, YWHAE, YWHAB, YWHAQ, SFN, YWHAZ, YWHAH (Human alphaherpesvirus 2 capsid portal protein (gene: UL6))
YWHAG, UBC, RRM1, CDK2, ATM (Human alphaherpesvirus 2 ribonucleotide reductase subunit 1 (gene: UL39))
YWHAG, YWHAE, YWHAB, YWHAQ, SFN, YWHAZ, YWHAH (Human alphaherpesvirus 2 capsid scaffold protein (gene: UL26.5))
YWHAG, YWHAE, YWHAB, YWHAQ, SFN, YWHAZ, YWHAH (Human alphaherpesvirus 3 tegument protein UL51 (gene: ORF7))
SRC, GSK3B, STAT1, BAG3, STAT3, ARHGEF4, FN1, GRB2 (Human alphaherpesvirus 3 envelope glycoprotein L (gene: ORF60))
SRC, STAT1, CLTC, FN1, GRB2, VCAM1, TYMS (Human alphaherpesvirus 3 thymidylate synthase (gene: ORF13))
PCNA, YWHAG, YWHAE, YWHAB, YWHAQ, SFN, YWHAZ, YWHAH (Human alphaherpesvirus 3 capsid scaffold protein (gene: ORF33.5))
YWHAG, YWHAE, YWHAB, YWHAQ, SFN, YWHAZ, YWHAH (Human alphaherpesvirus 3 transcriptional regulator ICP4 (gene: ORF62))
YWHAG, YWHAE, YWHAB, YWHAQ, SFN, YWHAZ, YWHAH (Human alphaherpesvirus 3 DNA packaging terminase subunit 2 (gene: ORF30))
YWHAG, YWHAE, YWHAB, YWHAQ, SFN, YWHAZ, YWHAH (Human alphaherpesvirus 3 tegument protein VP11/12 (gene: ORF12))
YWHAG, YWHAE, YWHAB, YWHAQ, SFN, YWHAZ, YWHAH (Human alphaherpesvirus 3 capsid portal protein (gene: ORF54))
YWHAG, YWHAE, YWHAB, YWHAQ, SFN, YWHAZ, YWHAH (Human alphaherpesvirus 3 DNA polymerase catalytic subunit (gene: ORF28))
YWHAG, YWHAE, YWHAB, YWHAQ, SFN, YWHAZ, YWHAH (Human betaherpesvirus 5 protein UL30 (gene: UL30))
PCNA, YWHAG, YWHAE, YWHAB, YWHAQ, SFN, YWHAZ, YWHAH (Human betaherpesvirus 5 protein UL17 (gene: UL17))
PKM, YWHAG, AHCY, YWHAE, YWHAB, ARRB2, GRB2, YWHAZ (Human betaherpesvirus 5 DNA packaging terminase subunit 1 (gene: UL89))
YWHAG, YWHAE, YWHAB, YWHAQ, SFN, YWHAZ, YWHAH (Human betaherpesvirus 5 tegument protein US24 (gene: US24))
YWHAG, YWHAE, YWHAB, YWHAQ, SFN, YWHAZ, YWHAH (Human betaherpesvirus 5 membrane glycoprotein US6 (gene: US6))
SRC, VARS1, STAT1, STAT3, GRB2 (Human betaherpesvirus 5 membrane protein US18 (gene: US18))
YWHAG, YWHAE, YWHAB, YWHAQ, SFN, YWHAZ, YWHAH (Human betaherpesvirus 5 protein UL135 (gene: UL135))
YWHAG, YWHAE, YWHAB, YWHAQ, SFN, YWHAZ, YWHAH (Human betaherpesvirus 5 tegument protein UL43 (gene: UL43))
YWHAG, YWHAE, YWHAB, YWHAQ, SFN, YWHAZ, YWHAH (Human betaherpesvirus 5 capsid scaffold protein (gene: UL80.5))
YWHAG, YWHAE, YWHAB, YWHAQ, SFN, YWHAZ, YWHAH (Human betaherpesvirus 5 membrane protein US29 (gene: US29))
YWHAG, YWHAE, YWHAB, YWHAQ, SFN, YWHAZ, YWHAH (Human betaherpesvirus 5 protein UL117 (gene: UL117))
YWHAG, YWHAE, YWHAB, YWHAQ, SFN, YWHAZ, YWHAH (Human betaherpesvirus 5 protein UL38 (gene: UL38))
